Organism: Homo sapiens
Source: Gene Ontology annotations
Aspect: biological process
Evidence codes: IDA direct assay; IEA electronic annotation; ISS sequence or structural similarity

Genes annotated directly (10):
- GBP2 (guanylate binding protein 2): involved in, ISS
- TRAF2 (TNF receptor associated factor 2): involved in, IDA PMID:40097387
- GBP3 (guanylate binding protein 3): involved in, ISS
- ZBP1 (Z-DNA binding protein 1): involved in, ISS
- CASP3 (caspase 3): involved in, IDA PMID:28459430; IDA PMID:33852854; IDA PMID:35594856
- TRAF1 (TNF receptor associated factor 1): involved in, IDA PMID:40097387
- ZDHHC9 (zDHHC palmitoyltransferase 9): involved in, IDA PMID:38530158; IDA PMID:38599239; IEA
- ZDHHC5 (zDHHC palmitoyltransferase 5): involved in, IDA PMID:38530158; IDA PMID:38599239; IEA
- GBP5 (guanylate binding protein 5): involved in, ISS; IEA
- GBP1 (guanylate binding protein 1): involved in, IDA PMID:31268602

GO term: positive regulation of pyroptotic inflammatory response
Any process that increases the frequency, rate or extent of a pyroptotic inflammatory response.
Identifier: GO:0140639
Parent terms: is a positive regulation of inflammatory response
Regulates: positively regulates pyroptotic inflammatory response
